Eye-endothelial Cell
Homo sapiens, Enrichr library Tabula Sapiens

Set type: marker genes of a cell type
Resource: https://tabula-sapiens-portal.ds.czbiohub.org/

Genes (100):
ACTA2, ADAMTS1, ADIRF, B2M, BTG2, C11orf96, CALD1, CDKN1A, CEBPD, DSTN, EEF1A1, EIF1, FAU, FLNA, FOS, FTH1, FTL, GADD45B, H3-3B, HSP90AA1, IGFBP5, IGFBP7, JUN, JUND, LCN1,
LMOD1, LPP, MT-ATP6, MT-CO1, MT-CO2, MT-CO3, MT-CYB, MT-ND1, MT-ND2, MT-ND3, MT-ND4, MT1M, MT1X, MT2A, MYH11, MYL6, MYL9, NR4A1, PTMA, RHOB, RPL11, RPL12, RPL13A, RPL14, RPL15,
RPL18, RPL18A, RPL19, RPL21, RPL23A, RPL27A, RPL29, RPL3, RPL30, RPL32, RPL34, RPL35A, RPL36, RPL37, RPL37A, RPL41, RPL5, RPL7A, RPL8, RPL9, RPLP1, RPS11, RPS14, RPS15, RPS16,
RPS18, RPS19, RPS2, RPS21, RPS23, RPS24, RPS27, RPS27A, RPS28, RPS3, RPS3A, RPS4X, RPS6, RPS8, RPS9, S100A6, SPARCL1, TAGLN, TIMP3, TMSB4X, TPM1, TPM2, TPT1, VIM, ZFP36
